# Negative Regulation of Alpha-Beta T Cell Activation (GO:0046636)

Organism: Homo sapiens
Source: Enrichr library GO Biological Process 2026
Set type: genes annotated to a Gene Ontology biological process
Resource: http://www.geneontology.org/

Genes (12):
CD274, CD300A, DAPL1, GLI3, HFE, IHH, LGALS3, LILRB1, TARM1, TNFRSF14, TWSG1, VSIR
